Gene list: Intraocular pressure
Species: Homo sapiens
Database: Harmonizome dataset GWAS Catalog SNP-Phenotype Associations
Link: https://www.ebi.ac.uk/gwas/search?query=Intraocular pressure
Set type: phenotype
Association: gene-phenotype associations by manual GWAS curation
Measurement: genetic association by data aggregation from genome-wide association and other genetic association studies

Genes (9):
- GAS7 (growth arrest specific 7)
- TMCO1 (transmembrane and coiled-coil domains 1)
- PKHD1 (PKHD1 ciliary IPT domain containing fibrocystin/polyductin)
- SLC30A8 (solute carrier family 30 member 8)
- PDE7B (phosphodiesterase 7B)
- RBFOX1 (RNA binding fox-1 homolog 1)
- FOXP1 (forkhead box P1)
- MVB12B (multivesicular body subunit 12B)
- TRA (T cell receptor alpha locus)
